Organism: Homo sapiens
Source: miEAA, miRWalk GO mature

microRNAs (15):
- hsa-miR-342-3p
- hsa-miR-221-3p
- hsa-miR-20a-5p
- hsa-miR-92b-3p
- hsa-miR-769-5p
- hsa-let-7b-5p
- hsa-miR-26b-5p
- hsa-miR-320a-3p
- hsa-miR-744-5p
- hsa-miR-505-3p
- hsa-miR-192-5p
- hsa-miR-215-5p
- hsa-miR-17-5p
- hsa-miR-484
- hsa-miR-26a-5p

microRNA set: GO0070876 soss complex
